Organism: Danio rerio
Source: FishEnrichr library GO Biological Process 2018
Set type: genes annotated to a Gene Ontology biological process

Genes (30):
- abhd2a (abhydrolase domain containing 2, acylglycerol lipase a)
- abhd2b (abhydrolase domain containing 2, acylglycerol lipase b)
- abhd3 (abhydrolase domain containing 3, phospholipase)
- acaa1 (acetyl-CoA acyltransferase 1)
- acaa2 (acetyl-CoA acyltransferase 2)
- acad9 (acyl-CoA dehydrogenase family, member 9)
- acadl (acyl-CoA dehydrogenase long chain)
- acadm (acyl-CoA dehydrogenase medium chain)
- acadvl (acyl-CoA dehydrogenase very long chain)
- acat1 (acetyl-CoA acetyltransferase 1)
- acat2 (acetyl-CoA acetyltransferase 2)
- acot7 (acyl-CoA thioesterase 7)
- acot8 (acyl-CoA thioesterase 8)
- auh (AU RNA binding methylglutaconyl-CoA hydratase)
- cpt2 (carnitine palmitoyltransferase 2)
- echdc1 (ethylmalonyl-CoA decarboxylase 1)
- echdc2 (enoyl-CoA hydratase domain containing 2)
- echs1 (enoyl-CoA hydratase, short chain 1)
- eci1 (enoyl-CoA delta isomerase 1)
- ehhadh (enoyl-CoA hydratase and 3-hydroxyacyl CoA dehydrogenase)
- hacl1 (2-hydroxyacyl-CoA lyase 1)
- hadhaa (hydroxyacyl-CoA dehydrogenase trifunctional multienzyme complex subunit alpha a)
- hadhab (hydroxyacyl-CoA dehydrogenase trifunctional multienzyme complex subunit alpha b)
- hao1 (hydroxyacid oxidase 1)
- hibch (3-hydroxyisobutyryl-CoA hydrolase)
- lpin1a (lipin 1a)
- phyh (phytanoyl-CoA 2-hydroxylase)
- si:ch73-21k16
- zgc:123305 (zgc:123305)
- zgc:174917 (zgc:174917)

Gene set: fatty acid catabolic process (GO:0009062)
